GO term: negative regulation of intrinsic apoptotic signaling pathway in response to DNA damage
Species: Danio rerio
Database: Gene Ontology annotations
Description: Any process that stops, prevents or reduces the frequency, rate or extent of intrinsic apoptotic signaling pathway in response to DNA damage.
Identifier: GO:1902230
Synonyms: down regulation of intrinsic apoptotic signaling pathway in response to DNA damage; down-regulation of intrinsic apoptotic signaling pathway in response to DNA damage; downregulation of intrinsic apoptotic signaling pathway in response to DNA damage
Parent terms: is a regulation of intrinsic apoptotic signaling pathway in response to DNA damage; is a negative regulation of intrinsic apoptotic signaling pathway
Regulates: negatively regulates intrinsic apoptotic signaling pathway in response to DNA damage
Aspect: biological process
Evidence codes: IEA electronic annotation

Genes annotated directly (1):
- ddias (DNA damage induced apoptosis suppressor): involved in, IEA
